CCR5 messenger RNA (CCR5 mRNA)
Therapeutic Target Database, successful target

Gene: CCR5
Synonyms: HIV-1 fusion coreceptor (mRNA); HIV-1 fusion co-receptor (mRNA); Chemokine receptor CCR5 (mRNA); CMKBR5 (mRNA); CHEMR13 (mRNA); CD195 antigen (mRNA); CD195 (mRNA); CCR-5 (mRNA); CC-CKR-5 (mRNA); C-C chemokine receptor type 5 (mRNA); C-C CKR-5 (mRNA)
Class: mRNA target
Function: May play a role in the control of granulocytic lineage proliferation or differentiation. Receptor for a number of inflammatory CC-chemokines including CCL3/MIP-1-alpha, CCL4/MIP-1-beta and RANTES and subsequently transduces a signal by increasing the intracellular calcium ion level.

Drugs by highest clinical status
Approved: Maraviroc (antagonist)
Phase 1/2: DdRNAi therapy rHIV7-shl-TAR-CCR5RZ, stem cells
Discontinued in Phase 1: SCH-C (antagonist)
Investigative: viral macrophage inflammatory protein-II (antagonist)
